positive regulation of sorocarp spore cell differentiation
Dictyostelium discoideum, Gene Ontology annotations

Any process that activates or increases the frequency, rate or extent of sorocarp spore cell differentiation.

Identifier: GO:1901263
Synonyms: up regulation of sorocarp spore cell differentiation; up-regulation of sorocarp spore cell differentiation; upregulation of sorocarp spore cell differentiation
Parent terms: is a positive regulation of cell differentiation; is a regulation of sorocarp spore cell differentiation
Regulates: positively regulates sorocarp spore cell differentiation
Aspect: biological process
Evidence codes: IDA direct assay; IMP mutant phenotype

Genes annotated directly (3):
- lkb1 (CAMKL family protein kinase): involved in, IMP PMID:22020250
- pldB (phospholipase D1): acts upstream of or within, IMP PMID:20950684
- psiA (PA14 domain-containing protein): involved in, IDA PMID:20500764
